Organism: Homo sapiens
Source: Harmonizome dataset CTD Gene-Chemical Interactions
Set type: chemical
Association: gene-chemical associations by manual literature curation
Measurement: association by literature curation

Genes (35):
PCNA, ATF6, HSPA5, CDC25A, CYP3A5, CASP9, MAP1LC3B, ABCG2, MBTPS2, CYP3A4, ABCC1, PLIN1, CASP7, ABCB11, CCL2, AIFM1, CDK2, ABCB1, ATF4, SREBF1, ADIPOQ, CCND3, EIF2A, IL1B, TNF,
CCL3, MCL1, CASP8, FASN, ALB, CYCS, IL6, CASP3, LEP, ABCC2

Set: Nelfinavir
Link: http://ctdbase.org/detail.go?type=chem&acc=D019888
